Organism: Homo sapiens
Source: DSigDB
Evidence: approved drug, ChEMBL activity

Targets (3):
- BAZ2B (bromodomain adjacent to zinc finger domain 2B): Potency 50118.7 nM
- EHMT2 (euchromatic histone lysine methyltransferase 2): Potency 7079.5 nM
- KDM4E (lysine demethylase 4E): Potency 354.8 nM

Compound: Methylenediphosphonic acid
